Nipal4
Mus musculus, miEAA, miRTarBase mature

microRNAs (4):
mmu-miR-7a-5p, mmu-miR-344g-3p, mmu-miR-7b-5p, mmu-miR-3473c
